Organism: Homo sapiens
Source: Harmonizome dataset GO Biological Process Annotations 2023
Set type: biological process
Association: gene-biological process associations from curated gene annotations
Measurement: association by literature curation

Genes (20):
- ATG12 (autophagy related 12)
- ATG5 (autophagy related 5)
- BNIP3 (BCL2 interacting protein 3)
- CLEC16A (C-type lectin domain containing 16A)
- CLN3 (CLN3 lysosomal/endosomal transmembrane protein, battenin)
- ETF1 (eukaryotic translation termination factor 1)
- GBA1 (glucosylceramidase beta 1)
- GSPT1 (G1 to S phase transition 1)
- HDAC6 (histone deacetylase 6)
- IGF1R (insulin like growth factor 1 receptor)
- INSR (insulin receptor)
- IRAK3 (interleukin 1 receptor associated kinase 3)
- MTRF1 (mitochondrial translation release factor 1)
- OGFOD1 (2-oxoglutarate and iron dependent oxygenase domain containing 1)
- SHFL (shiftless antiviral inhibitor of ribosomal frameshifting)
- SLN (sarcolipin)
- TBC1D25 (TBC1 domain family member 25)
- TECPR1 (tectonin beta-propeller repeat containing 1)
- TNF (tumor necrosis factor)
- UPF1 (UPF1 RNA helicase and ATPase)

Gene set: regulation of protein-containing complex disassembly
Any process that modulates the frequency, rate or extent of protein complex disassembly, the disaggregation of a protein complex into its constituent components. (Gene Ontology, GO_0043244)
Link: http://amigo.geneontology.org/amigo/term/GO_0043244
